Transcription factor: ZSCAN29 (zinc finger and SCAN domain containing 29)
Species: Homo sapiens
Database: ChEA3 tissue library, circulatory
Content: genes co-expressed with the factor in samples of this tissue

Co-expressed genes (300):
CEP120, TLK2, ZNF252P, CHD6, SOCS6, BTAF1, STAG1, TNKS, UBR2, ZNF594, UBR1, UBR5, STXBP5, ANKRD13C, RPS6KC1, ZNF841, OTUD7B, ZNF134, ARHGAP12, ZZZ3, TRAPPC11, ZFP62, RGPD8, ZNF518B, ZMYM4,
ERCC6L2, USP9X, ZNF12, MIA3, GIGYF2, SLC4A7, KIDINS220, STAM2, ITGAV, ZNF623, MFN1, DCUN1D4, ANKIB1, TSC1, APLF, ZDBF2, NIN, ZFX, LCA5, LPGAT1, IFT80, ZNF426, RASSF8, HECTD1, ZNF25,
MSANTD4, ZBTB24, AP4E1, HCFC2, MGA, ATP11C, RYK, GOPC, MLH3, NPHP3, CCNT1, LTN1, SLFN5, MED13, AC026348.1, CSNK1G3, SP3, RAB3GAP2, TOGARAM1, ACAP2, ATG2B, ASB7, ZRANB1, CFAP44, PARG,
RLIM, FRS2, FBXO30, RPGRIP1L, PPP4R2, COG3, ARHGAP21, ZMYND11, CDK13, ZBTB6, SLC25A46, FER, METTL15, APPBP2, ATP7A, PYGO1, USP24, BLTP3B, SPG11, ZC3H12C, MAP2K4, ZNF148, ZBTB41, ZNF614, ZSCAN23,
ZNF227, PHF3, DMXL1, WDR89, RUFY3, SETX, ZBTB11, GTPBP10, TASOR, BLTP1, TASOR2, PIK3C3, ZNF322, PPP1R12A, RP11-113D6.10, EDEM3, DIS3, OPA1, ZNF605, MED23, SBNO1, CDK14, ZNF354C, ABCA1, WDR35,
PRKAA1, TRIM23, ZNF717, MIB1, RIC1, DYNC2H1, NRIP1, DCAF17, OSBPL8, ZBTB38, ALMS1, PARD3, DZIP3, REST, VTI1A, KDM5A, NEK4, CHIC1, MAN1A2, FBXW7, ZNF236, DOP1A, ZNF112, RAB11FIP2, TUT7,
ARFGEF1, ZFP28, ZNF234, TAS2R31, TRAPPC8, PEX13, BIRC6, PANX1, MORC3, UGGT2, NCOA3, CPD, TTC17, RNF170, NCOA2, SMAD5, ZNF140, SEPSECS, RIF1, CHM, ZBED6, KIF27, SETD7, DNAJC13, SLC30A9,
ARFGEF2, TRPC1, RBM27, ATR, ERBIN, TBC1D23, PPP6R3, MAN1A1, UEVLD, PRICKLE2, AL109923.1, RP11-274B21.1, PANK2, RMP64, CEP350, ZNF160, ZNF780A, PIK3CA, C10orf53, RAB3GAP1, ZFYVE9, EDRF1, TRIM2, RASA2, EXOC1,
MTMR9, YPEL4, APC, UBE3A, DENND4C, ZNF621, ZNF639, UFL1, ADAMTS6, FNDC3B, TMEM184C, USP46, ZNF451, ZHX1, MAP3K7, POLI, ZNF761, ALG1L2, ZNF654, ZDHHC17, TTC14, SLC35F5, NEK10, KLHL42, FIP1L1,
ZNF229, ELMOD2, ZNF441, SEL1L, APPL1, FAN1, LNPK, BMS1P4, CUL5, TBC1D12, HELZ, TRIP12, TCP11L2, ACBD3, FAM199X, FNIP1, TMEM39A, ZNF528, CPLANE1, LMBRD2, NEK1, CREB1, STEAP2, SERAC1, ANGEL2,
TBCEL, SPIN3, DPRXP1, VPS41, RAPGEF6, XPOT, EPS15, NEDD1, SUDS3, POLK, GABRE, TRPM7, ZBTB1, RP11-553D4.2, PDZD9, VPS54, TAOK1, FTH1P24, NR3C1, SPAM1, WDR5B, DIP2B, RP11-814E24.3, DST, ZKSCAN8,
MYO9A, TRAK2, ZNF343, DNAI4, AKAP10, GXYLT2, PRKD3, CTD-2245F17.3, EFR3A, FBXL3, AC090094.1, RELCH, FGF7, IFT38, ZFP30, WHAMMP2, MAML2, PTAR1, SCFD1, VPS8, IFT70A, ZNF24, ZNF606, SH3YL1, IBTK
